# SUP-T1

Organism: Homo sapiens
Source: Harmonizome dataset Sanger Dependency Map Cancer Cell Line Proteomics
Set type: cell line
Association: gene-cell line associations by differential expression of genes across cell lines
Measurement: protein expression by mass spectrometry

cell line derived from T-Lymphoblastic Leukemia Metastasis (Cell Model Passports, SIDM01154)

Higher abundance (98):
ADA, AK6, APIP, ATXN10, BUB3, CASP2, CD1B, CD2BP2, CDK6, CHERP, CMYA5, CPSF6, CRIPT, CSNK2B, CTNNBL1, DHPS, EIF3M, EXOSC9, FANCD2, FKBP5, FRG1, GATAD2A, GNL1, GNL3L, GPKOW,
HDAC1, HIRIP3, HNRNPD, HSPBP1, ID1, IFI16, IWS1, KCNH1, KIF11, LAMA1, LEF1, LIG1, LUC7L2, LUC7L3, MCM2, MCM3, MCM4, MCM5, MCM6, MCM7, MCMBP, MED18, MTA2, MX1, NCAPD2,
NOTCH1, NUDT1, PCBP2, PCBP3, PCNA, PLCB4, PPIG, PPIH, PPP2R5C, PPP4R2, PRAMEF7, PTP4A1, PTP4A2, PTPRF, RAP1GDS1, RBBP4, RBM26, RBM33, RBM39, RBM8A, RFC1, RFC3, RNASEH2A, RNASEH2B, RNASEH2C,
SF1, SF3B2, SFXN3, SKP1, SNRPA1, SPRYD4, SRRM1, SRRT, SRSF5, TDRD3, THYN1, TMSB4X, TOX4, TSLIG3B, TUBB8, U2SURP, UBE2S, UBE2T, UBR7, UHRF1, USP11, VPS26B, WDR77

Lower abundance (100):
- AASS (aminoadipate-semialdehyde synthase)
- ACAD10 (acyl-CoA dehydrogenase family member 10)
- ACTN2 (actinin alpha 2)
- ADPGK (ADP dependent glucokinase)
- AGPAT5 (1-acylglycerol-3-phosphate O-acyltransferase 5)
- ALG2 (ALG2 alpha-1,3/1,6-mannosyltransferase)
- ANAPC4 (anaphase promoting complex subunit 4)
- ANXA2 (annexin A2)
- BAG4 (BAG cochaperone 4)
- BCL7C (BAF chromatin remodeling complex subunit BCL7C)
- BET1 (Bet1 golgi vesicular membrane trafficking protein)
- BIN1 (bridging integrator 1)
- CAMSAP2 (calmodulin regulated spectrin associated protein family member 2)
- COA3 (cytochrome c oxidase assembly factor 3)
- COQ5 (coenzyme Q5, methyltransferase)
- CRYL1 (crystallin lambda 1)
- CTNNAL1 (catenin alpha like 1)
- CTTN (cortactin)
- DDR2 (discoidin domain receptor tyrosine kinase 2)
- DTX3L (deltex E3 ubiquitin ligase 3L)
- DYNLT1 (dynein light chain Tctex-type 1)
- ERLIN2 (ER lipid raft associated 2)
- FASTKD2 (FASTK mitochondrial RNA regulator 2)
- FGD4 (FYVE, RhoGEF and PH domain containing 4)
- FHL2 (four and a half LIM domains 2)
- FKBP2 (FKBP prolyl isomerase 2)
- FLOT1 (flotillin 1)
- FNBP1L (formin binding protein 1 like)
- FXR1 (FMR1 autosomal homolog 1)
- GAA (alpha glucosidase)
- GATC (glutamyl-tRNA amidotransferase subunit C)
- GBA1 (glucosylceramidase beta 1)
- GCH1 (GTP cyclohydrolase 1)
- GFER (growth factor, augmenter of liver regeneration)
- GIMAP6 (GTPase, IMAP family member 6)
- GNAQ (G protein subunit alpha q)
- GORASP2 (golgi reassembly stacking protein 2)
- HM13 (histocompatibility minor 13)
- LIMD2 (LIM domain containing 2)
- LOC100421265
- LRPAP1 (LDL receptor related protein associated protein 1)
- LRRC7 (leucine rich repeat containing 7)
- MBOAT7 (membrane bound acylglycerophosphatidylinositol O-acyltransferase MBOAT7)
- MIPEP (mitochondrial intermediate peptidase)
- MOGS (mannosyl-oligosaccharide glucosidase)
- MROH6 (maestro heat like repeat family member 6)
- MRPL40 (mitochondrial ribosomal protein L40)
- MRPL55 (mitochondrial ribosomal protein L55)
- MRPS7 (mitochondrial ribosomal protein S7)
- MSH6 (mutS homolog 6)
- MTRF1L (mitochondrial translation release factor 1 like)
- NDC1 (NDC1 transmembrane nucleoporin)
- NDUFB7 (NADH:ubiquinone oxidoreductase subunit B7)
- NKIRAS2 (NFKB inhibitor interacting Ras like 2)
- NPTN (neuroplastin)
- NRGN (neurogranin)
- NUMB (NUMB endocytic adaptor protein)
- OPTN (optineurin)
- OSBPL1A (oxysterol binding protein like 1A)
- P4HB (prolyl 4-hydroxylase subunit beta)
- PDIA6 (protein disulfide isomerase family A member 6)
- PI4KB (phosphatidylinositol 4-kinase beta)
- PIGO (phosphatidylinositol glycan anchor biosynthesis class O)
- PPIB (peptidylprolyl isomerase B)
- PPP2CB (protein phosphatase 2 catalytic subunit beta)
- PTGES2 (prostaglandin E synthase 2)
- PYCR2 (pyrroline-5-carboxylate reductase 2)
- RAB1A (RAB1A, member RAS oncogene family)
- ROCK2 (Rho associated coiled-coil containing protein kinase 2)
- RPS4Y1 (ribosomal protein S4 Y-linked 1)
- RRBP1 (ribosome binding protein 1)
- SCAP (SREBF chaperone)
- SELENOF (selenoprotein F)
- SH3PXD2A (SH3 and PX domains 2A)
- SIGIRR (single Ig and TIR domain containing)
- SIRPA (signal regulatory protein alpha)
- SLC12A4 (solute carrier family 12 member 4)
- SLC25A13 (solute carrier family 25 member 13)
- SLC25A24 (solute carrier family 25 member 24)
- SLC25A35 (solute carrier family 25 member 35)
- SLC25A40 (solute carrier family 25 member 40)
- SMARCAL1 (SNF2 related chromatin remodeling annealing helicase 1)
- SPAG1 (sperm associated antigen 1)
- SPATS2L (spermatogenesis associated serine rich 2 like)
- TFB1M (transcription factor B1, mitochondrial)
- TIMM21 (translocase of inner mitochondrial membrane 21)
- TM9SF4 (transmembrane 9 superfamily member 4)
- TMEM160 (transmembrane protein 160)
- TSTD1 (thiosulfate sulfurtransferase like domain containing 1)
- TUBB6 (tubulin beta 6 class V)
- UBXN2A (UBX domain protein 2A)
- UQCRC2 (ubiquinol-cytochrome c reductase core protein 2)
- UQCRQ (ubiquinol-cytochrome c reductase complex III subunit VII)
- UTP6 (UTP6 small subunit processome component)
- VAC14 (VAC14 component of PIKFYVE complex)
- YIPF1 (Yip1 domain family member 1)
- YIPF5 (Yip1 domain family member 5)
- YIPF6 (Yip1 domain family member 6)
- ZC3H6 (zinc finger CCCH-type containing 6)
- ZNF768 (zinc finger protein 768)

Link: https://cellmodelpassports.sanger.ac.uk/passports/SIDM01154
